Disease: cataract 19 multiple types
Species: Xenopus tropicalis
Database: Alliance of Genome Resources disease annotations
Description: A cataract that has material basis in homozygous mutation in the LIM2 gene on chromosome 19q13.
Identifier: DOID:0110263
Synonyms: CATARACT 19; CTRCT19; LIM2-RELATED CONDITION
Parent terms: is a autosomal recessive disease; is a cataract
Evidence codes: IEA electronic annotation

Associated genes (1):
- lim2 (lens intrinsic membrane protein 2): implicated via orthology, IEA based on LIM2 (Hsa), Lim2 (Mmu)
